Organism: Mus musculus
Source: Gene Ontology annotations
Aspect: biological process
Evidence codes: IBA biological aspect of ancestor; IDA direct assay; IEA electronic annotation; IMP mutant phenotype; ISO sequence orthology; ISS sequence or structural similarity; TAS traceable author statement

Genes annotated directly (18):
- Plekhn1 (pleckstrin homology domain containing N1): involved in, IDA PMID:27616329; IBA; IEA; ISO
- Zc3h12a (zinc finger CCCH type containing 12A): involved in, IDA PMID:19322177; IDA PMID:23185455; IDA PMID:26000482; IDA PMID:26134560; 4 more
- Khsrp (KH-type splicing regulatory protein): involved in, ISS; ISO
- Tardbp (TAR DNA binding protein): involved in, IEA; ISO
- Zfp36l2 (zinc finger protein 36, C3H type-like 2): involved in, IDA PMID:20622884; IDA PMID:22701344; ISS; IEA; 1 more
- Cpeb3 (cytoplasmic polyadenylation element binding protein 3): involved in, ISS; ISO
- Zfp36l1 (zinc finger protein 36, C3H type-like 1): involved in, IDA PMID:20622884; IDA PMID:22701344; IMP PMID:24700863; IDA PMID:24733888; 4 more
- Trim71 (tripartite motif-containing 71): involved in, IEA; ISO
- Zc3h12d (zinc finger CCCH type containing 12D): involved in, IDA PMID:26134560; IBA
- Hnrnpd (heterogeneous nuclear ribonucleoprotein D): involved in, ISO
- Mov10 (Mov10 RISC complex RNA helicase): involved in, ISS; ISO
- Zfp36 (zinc finger protein 36): involved in, IMP PMID:17288565; IDA PMID:22701344; IDA PMID:27193233; ISS; 2 more
- Rbm24 (RNA binding motif protein 24): involved in, ISS; IEA; ISO
- Qki (quaking, KH domain containing RNA binding): acts upstream of or within, IDA (has input RefSeq:NM_011715) PMID:20631256
- Rc3h1 (RING CCCH (C3H) domains 1): involved in, IDA PMID:26000482; TAS PMID:26255671
- Upf1 (UPF1 RNA helicase and ATPase): involved in, ISS; IEA; ISO
- Dhx36 (DEAH-box helicase 36): involved in, ISS; IEA; ISO
- Dnd1 (DND microRNA-mediated repression inhibitor 1): involved in, IEA; ISO

Genes annotated directly: involved in, IBA (4):
Zc3h12b, Khnyn, Nynrin, Zc3h12c

GO term: 3'-UTR-mediated mRNA destabilization
An mRNA destabilization process in which one or more RNA-binding proteins associate with the 3'-untranslated region (UTR) of an mRNA.
Identifier: GO:0061158
Parent terms: is a mRNA destabilization
